# BRIP1

Organism: Homo sapiens
Source: miEAA, NPInter mature

microRNAs (2):
- hsa-miR-182-3p
- hsa-miR-378a-5p
